microRNA set: branching morphogenesis of a nerve (GO:0048755)
Species: Mus musculus
Database: miEAA, GO Annotations indirect mature

microRNAs (26):
- mmu-miR-124-3p
- mmu-miR-142a-5p
- mmu-miR-17-5p
- mmu-miR-185-5p
- mmu-miR-1943-5p
- mmu-miR-1970
- mmu-miR-3065-5p
- mmu-miR-324-3p
- mmu-miR-335-3p
- mmu-miR-338-3p
- mmu-miR-340-5p
- mmu-miR-3473a
- mmu-miR-425-5p
- mmu-miR-466d-5p
- mmu-miR-466i-5p
- mmu-miR-466k
- mmu-miR-466l-5p
- mmu-miR-494-3p
- mmu-miR-599
- mmu-miR-668-3p
- mmu-miR-694
- mmu-miR-743a-3p
- mmu-miR-743b-3p
- mmu-miR-758-3p
- mmu-miR-7b-5p
- mmu-miR-882
